PMC8438179-DataSheet2.xlsx-Nar Down NeuroCoV Vs IIH monoM-Unnamed 1
Homo sapiens, Enrichr library Rummagene signatures

Study: PMC8438179
Set type: gene sets mined from supplementary tables of open-access papers
Resource: https://rummagene.com/

Labelled down (69):
ARPC1B, BASP1, BST2, CAPNS1, CAST, CBR1, CBX1, CCND1, CD302, CD74, CRTAP, CST3, DAB2, DPYSL2, EIF2AK2, ELK3, FABP5, FABP5P3, FLOT2, GRN, GRSF1, GSTP1, HAUS4, HLA-DRA, HSPA1A,
IFITM2, IFITM3, KCNMA1, KCTD12, KIAA0930, LASP1, LMO2, LSM4, METRN, MGLL, MLEC, MRPL34, MSRB2, MZT2A, MZT2B, NAP1L1, NIT2, NME4, NMT1, PCBD1, PEBP1, PGD, PGLS, PIK3R1, PSIP1,
PYGL, RBBP4, RNASE6, RNF130, SRGN, TALDO1, TBC1D2B, TBC1D9, TBL1X, TBL1Y, TFDP1, TFDP3, TKT, TSPAN14, TUBB, TWF2, TXN, VCAN, VDAC3
